Set: RERFLCSQ1
Species: Homo sapiens
Database: Harmonizome dataset CCLE Cell Line Gene Expression Profiles
Description: cell line derived from lung (Cancer Cell Line Encyclopedia)
Set type: cell line
Association: gene-cell line associations by differential expression of gene across cell lines
Measurement: gene expression by microarray

High expression (165):
TTC14, AP2M1, TMEM138, PSMD2, DVL3, LRRC17, PARL, FXR1, LINC01561, DCBLD1, YEATS2, ATP11B, ADAMTS16, ABCF3, NDUFB5, MFN1, MRPL47, MRTFA, DCUN1D1, PIK3CA, PLPP4, CYB561A3, ALG3, CXCL12, CRISPLD2,
HYCC1, PHLDB2, ZNF365, ZNF639, KCNMA1, ROS1, GNB4, HOATZ, UGT1A8, MAGEF1, PKD1L1-AS1, LIAT1, TRIM62, VPS8, ADAM12, SPOCD1, CALB2, EIF4G1, SEC14L2, ACTL6A, PCDHB12, NKX2-5, PTPN21, MAGEA11, CCL11,
LYPD1, KCNH1, HSD17B6, ARL15, FLJ31356, TPM1, B3GNT5, VPS53, ADAM19, CPA4, DCLK2, FLJ16779, DNAJC19, EPHB1, NAA11, FAM131A, MMP9, RNF121, DLD, CLSTN2, TMEM92, ZCCHC14, FRMPD4, EIF2B5, WDR27,
CCL7, FILIP1L, STX8, TGFB2, GOLGA7, USP13, GOSR2, PHLPP2, ZNF655, PDLIM7, CNEP1R1, GGCX, MID1, FAM229B, KIRREL3, FN1, TNFRSF9, TSPAN2, SUGCT, MAPK8, TANC2, CD99L2, MICAL2, MARCKS, CRYGS,
SLCO2A1, MAP3K14, TMEM171, DPYSL3, PTK7, TMEM185A, RFLNB, RGS11, MAPRE1, FRMD6, POLR2H, CEMIP, DST, CILP, PAWR, HHAT, TLX3, JPH3, TPST1, LOC100507600, GNAS-AS1, IL6ST, SERPINE1, EGR2, TTBK2,
SCN1B, GLT8D2, COPRS, VMP1, RNF217, P4HA3, RASD2, ULBP2, PADI3, KCTD11, CCL26, PRIM2, SPDL1, TMEM14C, PCYT1A, RSU1, HLA-F, SERPINA9, TRAM2, PDLIM4, FPR1, POPDC1, GPAT4, COG5, MAP6D1,
COL8A2, RAB30, SKIL, NRBF2, ZNF469, NUAK1, PANK3, OLFML2B, RPGRIP1L, NCKAP5, SHROOM2, COL4A1, NRBP1, PEX39, TBC1D10A

Low expression (187):
AGTPBP1, TERB1, KAT8, RASL11A, DHRS7C, IMMP2L, LUC7L2, TBC1D14, ZNF80, KRI1, PGAP2, ZNF746, MYL11, NPY2R, CCL1, ZNF786, KRT3, SMR3B, LOC100505978, GDF2, PNCK, HDHD3, LOC51145, LINC00687, SLC6A18,
SPOUT1, KRT27, RASGEF1B, TSSK1B, H4C4, PYM1, RABGGTA, LINC00445, FAM3D, IGF2BP2-AS1, NHERF2, OLR1, C8orf74, ADCK2, PUM1, C5AR2, ZPLD1, SEC14L5, A2ML1, CNTN4, SYF2, ZNF7, RBBP6, PRDM10, DRICH1,
KDM8, OR10A5, FETUB, MOG, MTCH2, HUWE1, CAPN9, MYL2, LRRC74A, ZG16, ANO8, TUFM, SRRM1, GREM2, KCNK10, LRRC1, AMBRA1, KRTAP4-11, TXNL4A, RGS18, KRT222, NFATC2IP, LEP, MYADML2, KCNJ11,
CA9, ZNF764, LOC441666, CACNG2, PARP15, NOTCH1, CLCNKB, GALNT8, ABHD14A, PRDM11, RAB2B, OTC, ACBD4, NPR2, ARHGAP20, AOC4P, FERD3L, ZNF407, GCNT7, TMEM209, TRIM66, ACER1, MGC27345, LOC283914, FFAR1,
METTL15, MCM3AP, LOC100506730, AQP7, GAST, TAOK2, ZNF16, CRYBB3, TYR, NDUFA7, DCP1A, C1QB, TTC21A, RPL8, RNF31, PCF11, LY86-AS1, LOC284379, CYSRT1, PAXIP1, THPO, CPNE6, TTC5, NR5A1, CXCL10,
BAZ2A, DCAF8, GRM1, CTAG2, DTWD2, TNFSF12, AKAP8, SFTPC, GLYATL2, ARID1A, APOOL, NGDN, GTPBP3, CASP14, YTHDF2, IL6R, ST7-AS1, COQ8A, RGS8, RPL13AP17, MUC20, PTPRO, ZNF277, FOXN2, CRHBP,
SLC15A1, RPLP2, ANKRD13D, ADIPOQ, AGK, NCALD, CLDN16, CCL27, CYP27A1, SVIP, PALB2, TAS2R14, MOBP, CHRNB4, LRBA, SCYL3, ZNF395, TEX11, TF, PRSS27, OR51B6, LSMEM1, SFRP5, ASIC3, PRRT1,
MUC5AC, CCL22, SASH3, DCAF1, DNAJC6, POT1, INSL5, ZDHHC13, KCNQ4, PEX5L-AS2, RGMA, SLC1A3
